Compound: Kinome_3712
Species: Homo sapiens
Database: DSigDB
Evidence: kinase inhibitor profiling, Roche panel

Targets (3):
- NTRK3 (neurotrophic receptor tyrosine kinase 3): Ki 5.01187 nM
- CDK8 (cyclin dependent kinase 8): Ki 1.58489 nM
- HIPK4 (homeodomain interacting protein kinase 4): Ki 6.30957 nM
